positive regulation of steroid biosynthetic process
Rattus norvegicus, Gene Ontology annotations

Any process that increases the frequency, rate or extent of the chemical reactions and pathways resulting in the formation of steroids, compounds with a 1,2,cyclopentanoperhydrophenanthrene nucleus.

Identifier: GO:0010893
Parent terms: is a positive regulation of steroid metabolic process; is a positive regulation of lipid biosynthetic process; is a regulation of steroid biosynthetic process
Regulates: positively regulates steroid biosynthetic process
Child terms with annotated genes: positive regulation of vitamin D biosynthetic process (2); positive regulation of bile acid biosynthetic process (3); positive regulation of steroid hormone biosynthetic process (12); positive regulation of sterol biosynthetic process (19); positive regulation of progesterone biosynthetic process (1)
Aspect: biological process
Evidence codes: IDA direct assay; IEA electronic annotation; IMP mutant phenotype; ISO sequence orthology; ISS sequence or structural similarity

Genes annotated directly (6):
- Adora2b (adenosine A2B receptor): involved in, IMP PMID:18582595
- Scp2 (sterol carrier protein 2): involved in, IDA PMID:1703300; IMP PMID:3030719
- Cyp7a1 (cytochrome P450 family 7 subfamily A member 1): involved in, IEA
- Cga (glycoprotein hormones, alpha polypeptide): involved in, ISS; ISO
- Fshb (follicle stimulating hormone subunit beta): involved in, IEA; ISO
- Il1a (interleukin 1 alpha): involved in, IDA PMID:16595703

Further genes annotated to more specific terms (35):
Mir182, Fdps, Paqr3, Tnf, Wnt4, Scap, Srebf2, Mc2r, Mapk1, Abcg4, Cyp17a1, Nr5a2, Por, Dab2, Bmp6, Sec14l2, Igf2, Star, Npy1r, Nr1d1, Pomc, Igf1r, Srebf1, Gnai1, Mir96,
Prkaca, Abcg1, Fgf1, Mbtps2, Stard4, Qki, Igf1, Ppargc1a, Gh1, Ifng
